Relations of Homo sapiens POLA1 in curated interaction databases, through Pathway Commons

POLA1 interacts with ACTC1 (BioGRID) [PMID 30890647]; ALDH1L2 (BioGRID) [PMID 26186194]; ATF2 (BIND) [PMID 15546613]; ATG7 (BioGRID) [PMID 35831314]; BMI1 (IntAct) [PMID 34316702]; BRD4 (BioGRID) [PMID 32416067]; BTF3 (BioGRID) [PMID 33961781]; BTF3L4 (BioGRID) [PMID 33961781]; CCNA2 (BioGRID) [PMID 11259605, 35831314]; CCNB1 (BioGRID) [PMID 11259605, 35831314]; CCNE1 (BioGRID/HPRD) [PMID 11259605]; CDC45 (BioGRID/HPRD) [PMID 10518787]; CDC6 (BioGRID) [PMID 26344197]; CDK1 (BioGRID/HPRD) [PMID 11259605]; CDK2 (BioGRID/HPRD) [PMID 10877824, 11259605, 35831314]; CDK2AP1 (BioGRID/HPRD) [PMID 10877824]; CDK8 (IntAct/BioGRID) [PMID 29568061]; CHEK1 (BioGRID) [PMID 19177015]; CHM (IntAct) [PMID 19615732]; CIAO1 (BioGRID) [PMID 23891004]; CTBP2 (BioGRID) [PMID 30585266]; CTCF (BIND) [PMID 15669143]; DCAF4 (BioGRID) [PMID 30945288]; DDX46 (BioGRID) [PMID 35831314]; DIABLO (BioGRID) [PMID 35831314].
POLA1 interacts with E2F1 (BIND) [PMID 11799066, 11799067]; E2F2 (BIND) [PMID 11799066]; E2F3 (BIND) [PMID 11799066]; E2F4 (BIND) [PMID 11799066, 11799067, 15525513, 15782160]; EFTUD2 (BioGRID) [PMID 28515276]; ENO1 (BioGRID) [PMID 22658674]; EXOSC3 (BioGRID) [PMID 35831314]; FARP1 (HPRD) [PMID 8223465]; GINS4 (BioGRID) [PMID 21705323]; H2BC10 (BioGRID) [PMID 34079125]; H2BC4 (BioGRID) [PMID 34079125]; H2BC6 (BioGRID) [PMID 34079125]; H2BC7 (BioGRID) [PMID 34079125]; H2BC8 (BioGRID) [PMID 34079125]; H3-3A (BIND/BioGRID) [PMID 15669143, 36089195]; H3-3B (BIND/BioGRID) [PMID 15669143, 36089195]; H3C1 (IntAct/BioGRID) [PMID 29568061, 30104407]; H3C10 (IntAct/BioGRID) [PMID 29568061, 30104407]; H3C11 (IntAct/BioGRID) [PMID 29568061, 30104407]; H3C12 (IntAct/BioGRID) [PMID 29568061, 30104407]; H3C2 (IntAct/BioGRID) [PMID 29568061, 30104407]; H3C3 (IntAct/BioGRID) [PMID 29568061, 30104407]; H3C4 (IntAct/BioGRID) [PMID 29568061, 30104407]; H3C6 (IntAct/BioGRID) [PMID 29568061, 30104407]; H3C7 (IntAct/BioGRID) [PMID 29568061, 30104407].
POLA1 interacts with H3C8 (IntAct/BioGRID) [PMID 29568061, 30104407]; H4C1 (BioGRID) [PMID 30104407]; H4C11 (BioGRID) [PMID 30104407]; H4C12 (BioGRID) [PMID 30104407]; H4C13 (BioGRID) [PMID 30104407]; H4C14 (BioGRID) [PMID 30104407]; H4C15 (BioGRID) [PMID 30104407]; H4C16 (BioGRID) [PMID 30104407]; H4C2 (BioGRID) [PMID 30104407]; H4C3 (BioGRID) [PMID 30104407]; H4C4 (BioGRID) [PMID 30104407]; H4C5 (BioGRID) [PMID 30104407]; H4C6 (BioGRID) [PMID 30104407]; H4C8 (BioGRID) [PMID 30104407]; H4C9 (BioGRID) [PMID 30104407]; HELB (BioGRID/HPRD) [PMID 12181327]; HMGA2 (BioGRID) [PMID 35831314]; HSP90AB1 (BioGRID) [PMID 35831314]; ISCA2 (BioGRID) [PMID 33961781]; JUN (BIND) [PMID 15546613]; KDM4A (IntAct) [PMID 23871696]; LIG1 (BioGRID) [PMID 26344197, 35831314]; LIMA1 (BioGRID) [PMID 35831314]; LRRK2 (IntAct) [PMID 31046837]; MAD2L1 (BioGRID) [PMID 33961781].
POLA1 interacts with MAGEA3 (BioGRID) [PMID 33961781]; MAP2K2 (BioGRID) [PMID 33961781]; MCM2 (BioGRID) [PMID 11259605]; MCM3 (BioGRID) [PMID 22939629]; MMS19 (BioGRID) [PMID 22678362]; MOV10 (BioGRID) [PMID 22658674]; MST1R (IntAct/BioGRID) [PMID 35384245]; MYC (BioGRID) [PMID 29467282]; NEDD4 (BioGRID) [PMID 35831314]; NTRK1 (BioGRID) [PMID 25921289]; NUP43 (BioGRID) [PMID 37689310]; NXF1 (BioGRID) [PMID 22658674]; PARP1 (BioGRID/HPRD) [PMID 9518481, 9563011, 35831314]; PCNA (BioGRID/HPRD) [PMID 9563011, 22939629, 26344197, 35831314]; PLEKHA4 (BioGRID) [PMID 31091453]; POLA2 (IntAct/BioGRID) [PMID 8223465, 12138179, 22863883, 22939629, 26344197, 35831314]; POLD1 (BioGRID/HPRD) [PMID 9563011, 35831314]; POLD2 (BioGRID) [PMID 35831314]; POLD3 (BioGRID) [PMID 22939629, 35831314]; POLE (BioGRID/HPRD) [PMID 9563011, 26344197, 35831314]; POLE2 (BioGRID) [PMID 35831314]; POLE3 (BioGRID) [PMID 35831314]; POLE4 (BioGRID) [PMID 26344197]; POLR2A (BIND) [PMID 15899964]; POLR3H (BioGRID) [PMID 33961781].
POLA1 interacts with PPP2CA (BioGRID) [PMID 11259605]; PPP2CB (HPRD) [PMID 11259605]; PPP2R1B (BioGRID) [PMID 11259605]; PRIM1 (IntAct/BioGRID) [PMID 12138179, 22593576, 22939629, 26344197, 28514442, 33961781 and 1 more]; PRIM2 (IntAct/BioGRID/HPRD) [PMID 9563011, 12138179, 22593576, 22863883, 22939629, 28757209 and 1 more]; PRKN (BioGRID) [PMID 35256949]; PRNP (BioGRID) [PMID 36543142]; PSMB1 (BioGRID) [PMID 35831314]; PURA (BioGRID) [PMID 22939629]; RABL2A (BioGRID) [PMID 26186194]; RAD51 (BioGRID) [PMID 28757209]; RAE1 (BioGRID) [PMID 19615732, 26186194]; RB1 (BioGRID/HPRD) [PMID 9395244]; RBL1 (BIND) [PMID 11799066]; RBL2 (BIND) [PMID 11799066, 15525513]; RBMS1 (BioGRID/HPRD) [PMID 10869558]; RFC1 (HPRD) [PMID 9563011]; RFC4 (BioGRID) [PMID 35831314]; RFC5 (BioGRID) [PMID 35831314]; RNF123 (BioGRID) [PMID 29676528]; RPA1 (IntAct/BioGRID) [PMID 12641457, 17666013, 24332808, 35831314]; RPA2 (BioGRID) [PMID 24332808, 35831314]; RPA3 (BioGRID) [PMID 24332808, 35831314]; SERPINA3 (HPRD) [PMID 3490907]; SHMT2 (BioGRID) [PMID 22658674].
POLA1 interacts with SIRT7 (BioGRID) [PMID 22586326]; SKAP1 (BioGRID) [PMID 26186194]; SMC1A (IntAct/BioGRID/HPRD) [PMID 16438930]; SNRNP40 (BioGRID) [PMID 37689310]; SOCS6 (BioGRID) [PMID 26186194]; SSRP1 (BioGRID) [PMID 35271311]; STAU1 (BioGRID) [PMID 30948266, 36232890]; STIP1 (BioGRID) [PMID 33239621]; STN1 (BioGRID) [PMID 26186194, 33961781]; SUMO2 (BioGRID) [PMID 32786267]; TAF1 (BIND) [PMID 15899964]; TERF2IP (BioGRID) [PMID 34079125]; TFDP3 (BioGRID) [PMID 26186194]; TIPARP (BioGRID) [PMID 35439318]; TOP1 (BioGRID) [PMID 35831314]; TOP2A (BioGRID) [PMID 35831314]; TP53 (BioGRID/HPRD) [PMID 11917009]; TRAF3 (IntAct) [PMID 34591642]; TRIM25 (BioGRID) [PMID 29117863]; TRIM28 (BioGRID) [PMID 29955894]; TRIM67 (BioGRID) [PMID 36215168]; VIRMA (BioGRID) [PMID 29507755]; WASF2 (BioGRID) [PMID 35831314]; WDHD1 (BioGRID) [PMID 26344197]; WDR6 (BioGRID) [PMID 35831314].
POLA1 interacts with XRCC5 (BioGRID/HPRD) [PMID 12393188]; ZRANB1 (BioGRID) [PMID 35944360].
POLA1 is affected by tetra-mu3-sulfido-tetrairon (IntAct) [PMID 12806117, 14681455, 26975377].
POLA1 is in a complex with CCNA2 (CORUM) [PMID 12006500]; CCNB1 (CORUM) [PMID 12006500]; CDK1 (CORUM) [PMID 12006500]; CDK2 (CORUM) [PMID 12006500]; LIG1 (CORUM) [PMID 9563011, 12006500]; PARP1 (CORUM) [PMID 12006500]; PCNA (CORUM) [PMID 9114436, 9279361, 9563011, 11968016]; POLA2 (IntAct/CORUM) [PMID 9114436, 9279361, 9563011, 11968016, 12006500, 12220650 and 3 more]; POLD1 (CORUM) [PMID 9114436, 9279361, 9563011, 11968016, 12006500]; POLD2 (CORUM) [PMID 9114436, 9279361, 9563011, 11968016]; POLD3 (CORUM) [PMID 9114436, 9279361, 9563011, 11968016]; POLD4 (CORUM) [PMID 9114436, 9279361, 9563011, 11968016]; POLE (CORUM) [PMID 9114436, 9563011, 11968016, 12006500]; POLE2 (CORUM) [PMID 9114436, 9563011, 11968016]; POLE3 (CORUM) [PMID 9114436, 9563011, 11968016]; POLE4 (CORUM) [PMID 9114436, 9563011, 11968016]; PRIM1 (IntAct/CORUM) [PMID 9114436, 9279361, 9563011, 11968016, 12220650, 12806117 and 2 more]; PRIM2 (IntAct/CORUM) [PMID 9114436, 9279361, 9563011, 11968016, 12220650, 12806117 and 2 more]; RFC1 (CORUM) [PMID 9114436, 9279361, 9563011, 11968016, 12006500]; RFC2 (CORUM) [PMID 12006500]; RFC3 (CORUM) [PMID 12006500]; RFC4 (CORUM) [PMID 12006500]; RFC5 (CORUM) [PMID 12006500]; RPA1 (CORUM) [PMID 9114436, 9279361, 11968016, 12006500]; RPA2 (CORUM) [PMID 12006500].
POLA1 is in a complex with RPA3 (CORUM) [PMID 12006500]; TOP1 (CORUM) [PMID 9114436, 9279361, 11968016, 12006500]; TOP2A (CORUM) [PMID 9114436, 9279361, 11968016].